epidermal basal stratum
Danio rerio, FishEnrichr library Anatomy GeneRIF Predicted zscore

Set type: genes predicted for the term from their co-expression with genes already linked to it

Genes (43):
- alcamb (activated leukocyte cell adhesion molecule b)
- cd2ap (CD2 associated protein)
- cdx4 (caudal type homeobox 4)
- cemip2 (cell migration inducing hyaluronidase 2)
- cfl1l (cofilin 1 (non-muscle), like)
- cldnb (claudin b)
- cldne (claudin e)
- col4a5 (collagen type IV alpha 5 chain)
- col4a6 (collagen, type IV, alpha 6)
- crabp2a (cellular retinoic acid binding protein 2, a)
- crabp2b (cellular retinoic acid binding protein 2, b)
- dld (deltaD)
- dlx3b (distal-less homeobox 3b)
- erbb3a (erb-b2 receptor tyrosine kinase 3a)
- fgfr1a (fibroblast growth factor receptor 1a)
- foxi3a (forkhead box I3a)
- gata2a (GATA binding protein 2a)
- gcm2 (GCM transcription factor 2)
- gli2a (GLI family zinc finger 2a)
- gpc4 (glypican 4)
- her8a (hairy-related 8a)
- hes3 (hes family bHLH transcription factor 3)
- hoxd4a (homeobox D4a)
- ism1 (isthmin 1)
- jupa (junction plakoglobin a)
- lamb1a (laminin subunit beta 1a)
- lum (lumican)
- net1 (neuroepithelial cell transforming 1)
- pak2a (p21 protein (Cdc42/Rac)-activated kinase 2a)
- pax9 (paired box 9)
- ptgs2a (prostaglandin-endoperoxide synthase 2a)
- rax (retina and anterior neural fold homeobox)
- rpl36 (ribosomal protein L36)
- sec31a (SEC31 homolog A, COPII coat complex component)
- sfrp1a (secreted frizzled-related protein 1a)
- smo (smoothened, frizzled class receptor)
- tfap2c (transcription factor AP-2 gamma (activating enhancer binding protein 2 gamma))
- tp63 (tumor protein p63)
- twist2 (twist2)
- wls (Wnt ligand secretion mediator)
- wnt5b (wingless-type MMTV integration site family, member 5b)
- yap1 (Yes1 associated transcriptional regulator)
- znf503 (zinc finger protein 503)
